Disease: adrenal gland hyperfunction
Species: Homo sapiens
Database: Rat Genome Database disease ontology annotations
Description: Excess production of ADRENAL CORTEX HORMONES such as ALDOSTERONE; HYDROCORTISONE; DEHYDROEPIANDROSTERONE; and/or ANDROSTENEDIONE. Hyperadrenal syndromes include CUSHING SYNDROME; HYPERALDOSTERONISM; and VIRILISM.
Identifier: DOID:3947
Synonyms: adrenocortical hyperfunction; Hyperadrenalism; Hyperadrenocorticism; hypercorticism; hypercortisolism
Parent terms: is a adrenal cortex disease
Child terms with annotated genes: apparent mineralocorticoid excess syndrome (2); primary hyperaldosteronism (30); Cushing Syndrome (10)
Evidence codes: IAGP association of genotype and phenotype

Genes annotated directly (1):
- GNAS (GNAS complex locus): IAGP from ClinVar PMID:11784876; IAGP from ClinVar PMID:2109828

Further genes annotated to more specific terms (35):
KCNJ5, HBD, KDM1A, CLCNKA, GABRA6, KCNJ1, CYP11B1, REN, CYBB, ATP2B3, SATB1, SLC12A1, CYP11B2, ATP1A1, MAGED2, SLC12A3, NR3C1, AVPR1B, HSD11B2, BSND, CLCNKB, CFTR, CLCN2, DRD2, PRKAR1A,
LOC106799833, CRH, CASR, CACNA1D, CACNA1H, PRKACB, SERPINA1, ARMC5, POMC, GCGR
